Set: LAMA3
Species: Homo sapiens
Database: Enrichr library BioPlex 2017
Set type: proteins that physically interact with the named protein or belong to its complex
Resource: http://bioplex.hms.harvard.edu/

Genes (10):
- CD44 (CD44 molecule (IN blood group))
- DEFA1 (defensin alpha 1)
- GML (glycosylphosphatidylinositol anchored molecule like)
- PTPRK (protein tyrosine phosphatase receptor type K)
- SCGB1D4 (secretoglobin family 1D member 4)
- SCGB2A2 (secretoglobin family 2A member 2)
- SLAMF1 (signaling lymphocytic activation molecule family member 1)
- SPINK4 (serine peptidase inhibitor Kazal type 4)
- TAFAZZIN (tafazzin, phospholipid-lysophospholipid transacylase)
- TSHR (thyroid stimulating hormone receptor)
